microRNA set: negative regulation of histone H3-K9 methylation
Species: Homo sapiens
Database: miEAA, miRPathDB GO Biological process mature

microRNAs (9):
hsa-miR-148a-3p, hsa-miR-200c-3p, hsa-miR-155-5p, hsa-miR-200b-3p, hsa-miR-126-3p, hsa-miR-215-5p, hsa-miR-29a-3p, hsa-miR-29b-3p, hsa-miR-26a-5p
